Transcription factor: MEF2B (myocyte enhancer factor 2B)
Species: Homo sapiens
Database: ChEA3 tissue library, pancreas
Content: genes co-expressed with the factor in samples of this tissue

Co-expressed genes (300):
PLA2G4B CDK3 ARRDC1 EXD3 RP11-274B21.3 KMT5C CPT1B TAFAZZIN KAT2A SH3GL1P3 AC093838.4 ZBTB12BP ARFGAP1 DPH7 IRF3 FAM193B ATG4B TNFRSF25 YJEFN3 AGER WASH2P LCAT DENND6B CLASRP CENPT
WASH6P ANKRD13D AGAP6 CTC-471F3.5 PIDD1 NOXA1 CHKB-CPT1B SAP25 DRD4 TRMT1 SIN3B AGAP4 INTS11 HEXD LTB4R DHX34 RTEL1-TNFRSF6B SELENOO ZNF692 ANAPC2 RECQL5 FAM156B TMEM86B LIME1 WASH3P
DCAF15 AGAP9 KRI1 LLNLF-173C4.1 PHB1P19 RHBDF2 WASH7P SPDYE3 CDK5RAP3 PNKP ACIN1 TBC1D17 SPDYE10 CRIPAK ZNF276 AGAP5 CCDC57 PROSER3 GLI4 VPS9D1 MZF1 ENGASE KMT2B ATG16L2 TMEM259
TBC1D3L RP13-104F24.3 CDK10 SLC8B1 RRN3P3 ZMIZ2 FHOD1 LLNLF-176F2.1 RP11-274B21.12 SNRNP70 PCED1A LY6G5B EMC3-AS1 HDAC10 MC1R C1orf159 KIFC2 TUBG2 MRI1 UPK3BL1 MIGA2 DTX2P1 FAM157A SPPL2B TEPSIN
WASHC1 DUS1L RPS20P33 PHYKPL TTLL3 HGS MAPK8IP3 GGA1 CDC37 FAAP100 CDK18 LPAR2 ZNF707 AFG3L1P PRKRIP1 TMEM44 PGAM1P7 TRIP10 PHKG2 PRKD2 RDH13 TRPV1 TCIRG1 HSH2D IDUA
RP11-566K11.2 GDPD3 EGFL8 APBA3 APBB3 NBPF15 ABCA7 FO538757.1 THBS3 MMP25 CCDC88B ALKBH6 PMS2P3 OR7E128P MAST2 NUTM2G FCHSD1 GSDMB SLC23A3 EHMT1 ZBTB48 CACNB1 SYMPK SCNN1D YJU2B
TAF1C AC145212.2 ANKMY1 PLA2G6 LLNLF-173C4.2 AP1G2 LLGL2 NPIPB5 TMEM175 CYP2D7 ANKRD11 CICP14 RP11-793H13.10 FHIP2B RABEP2 TRIM11 MYL5 NPIPB3 KLHDC4 NPEPL1 ASS1P2 CLK2 CCNL2 XAF1 DOCK6
MTA1 RABL2A CNKSR1 MAP2K7 PNPLA7 NEK8 CCDC146 NFATC2IP RHOT2 P2RY11 POLR2J3 SIM2 STX4 LRSAM1 UCKL1 TRPM4 CROCC ANKS3 SLC25A29 TUBA3D NKTR ECHDC2 RHPN1 ANO8 GTF2IP20
DNASE1 CEP164 ZNF444 SLC26A6 DGKA SPRN MUTYH CYTH2 ANO9 SHFL BMS1P22 TOP6BL STK25 CCDC142 EPS8L2 DPRXP4 RP11-34P13.15 RP13-104F24.1 ELMO3 ARHGEF1 DENND3 RP11-616K22.1 MROH7-TTC4 SNAPC4 SLC27A1
RPSAP36 STK11IP STAG3L3 D2HGDH TMC4 MIB2 RFNG SYTL1 EML3 DMPK TMEM184A FBF1 CYBC1 ATAD3B TYK2 MKNK1 CC2D1A NOD1 PPP1R12C ADCK5 MIIP ENTPD6 SH2B1 NFKBID RP11-514P8.6
PABPC1L DDX51 TCF25 CHKB SIRT7 KLHL17 GSDMD TSC2 CAPN10 CCDC200 ZNF415P1 ADAMTS13 FASTK OGFR TEN1-CDK3 IGHMBP2 FAHD2CP AC009237.8 PPP1R16A RABL6 PRMT1P1 RP4-800G7.2 RAD9A TMEM198B BICRA
ST6GALNAC4P1 HDAC7 UBALD1 ZACN INSL3 TUBGCP6 GGA3 SBNO2 RP11-175B9.2 PTOV1 BRF1 RP11-22B23.1 XRCC3 PLD2 PNPLA2 CTC-250P20.2 STAG3L1 SULT1C2 PGGHG PLEKHH3 AC004951.5 TRABD MLKL SLC12A9 SPDYE9
